Transcription factor: Tex10 (testis expressed gene 10)
Organism: Mus musculus
Source: TFLink, small- and large-scale evidence

Targets (1680):
Ldb1 Gstz1 Acaa2 Trmo Fhod1 Gnai2 Srebf2 Ube3a Arid3a Ell Nde1 Kri1 Cux1 Dhps Naca Eif1 Pkn3 Lpar2 Rnf166 Igf2bp2 Gm5617 Atn1 Cflar Rplp2 Nefm
Cdc42ep4 Rnft2 Homer3 Apaf1 Ap4b1 Arhgef19 Ptprj Grm2 Mpv17 Disp2 Mindy1 Bnip2 Bag4 Spp1 Tvp23a Insyn1 Dars1 Zxdc Egfl7 Pdpk1 Senp1 Ctbp1 Hes6 Slk Apbb2
Tmem123 Chd2 Bmpr1b Fto Frmd4b Omg Fbxo22 Aup1 Prc1 Reps1 Necab2 Tardbp Plag1 Atp8b1 Spart Ccdc97 Cspp1 Klc1 Men1 Sh3pxd2a Tmub2 Gpbp1l1 G430095P16Rik Hspa9 Tuba1c
Rps27a Ctnnb1 Oard1 Dcp1b Gtf3a Tmem147 Mettl25b Cd320 Isy1 Atp1b3 Rbck1 Psme4 Slc25a1 Dnmt3a Rad18 Htr5a Arl3 Ccdc92b Kif11 Bnip3l Acin1 Ppia Slc17a6 Slc39a13 Mfsd11
Sack1h Nptxr Oprm1 Arid2 Btbd3 Dnajb4 Rad23b Creld1 Gm20715 Lrwd1 Coro1c Cmas Pusl1 C2cd3 Dusp4 Ralb Auts2 St3gal2 Tmem179 Ap5z1 Scarb1 Vwa8 Gdap1 Alkbh5 Hsd17b11
Rps11 Rps26 Polr3d H1f3 Zfp74 Exoc8 Brca2 Bloc1s1 Pym1 Pex13 Lrp2 Etv5 Mcf2l Trnp1 Dgke Yars1 Stard4 Hexa Espn Txn2 Ttc16 Dmrt3 Stag1 AA474408 Nxph1
Chrnb2 Lsm1 Dhx32 Mapk1ip1l Dlgap4 Sertad2 Rcbtb1 Tspan5 Mbd5 Pard3 G3bp1 Ppp3r1 Rcn2 Kmt2b Rnf5 Etv4 Cyb5r4 Slc15a4 Med8 Leo1 Syt9 Scaf4 Zfp664 Celsr3 Rnf167
Nup85 Sephs2 Med26 Dcun1d5 Rab7 Adnp Ogdhl Actn4 Psenen Ell2 Rps20 Dtwd2 Incenp Cul1 Deaf1 Rock2 Nup50 Mageb3 Etnk2 Galk1 Boll 2610021A01Rik Usp38 Tm2d3 Krt10
Unc13a Rab30 Pkp4 Pink1 Exoc6b Plekhh1 Spred2 Nell2 Bicdl1 Pot1a Anapc15 Trap1 Nol9 Atrn Dlgap1 Med19 Alyref2 Bsx Osr2 Zfp777 Pold2 Pfas Helq Prss48 Wipi2
Dynll1 Mob3c Neurog1 Fabp3 Lrrc1 Afg3l1 Topbp1 Pgbd5 Snrk Csrp1 Qtgal Nfe2l1 Adgrb3 Cmc2 Vmp1 Mtch2 Tmem201 Nfyc Psd Pde4d Rbbp7 Mkrn1 Nlgn2 Nqo2 Rps13
Cdh1 Zfp81 Scg2 Vps52 Epo Kcnc1 Pigq Cux2 Obi1 Anapc7 Afg1l Wars1 Tsfm Supv3l1 Inhca Mrpl2 Nprl3 Tjp2 Paip2 Camk2b Rbm18 Cdx1 Schip1 Adnp2 Fgfr1
Ecpas Elk3 Sgk1 Atad2b Cplx3 Rpl26 Usp10 Tbc1d2 Cd151 Srsf10 Scap Setd7 Dhrs13 Atp5f1b Gemin4 Fubp1 Sfxn2 Ncapd2 Sugp2 Mtnap1 Wdfy3 Haus6 Gcnt2 Ssbp2 Mov10
Ift46 Ccdc122 Esf1 E2f7 Ppm1b Zfp580 Svop H2ac11 Tmem170 Baz1b Vip Irf2 Slc25a30 Coa8 Napepld Map4k4 Armc8 AU040320 Sfmbt1 Mysm1 Tyw5 Hnrnpa2b1 Mllt3 Dennd5b Irx5
Sde2 Bet1l Ttc9b Thap12 Cbx8 Sdhaf2 Jag1 Tmem11 Ppm1e Twsg1 Fut8 H2ac7 Mrpl45 Smad1 Mdc1 Mras Cdca7 Rps8 Eri3 Eps15l1 Slc9a5 Prox1 Vps51 Laptm4b Rbpj
Slc60a2c Rpl10a Nrip1 Lnpep Nt5c2 Kpna4 Tmed2 Fnip2 Cep170b Hmcn1 Klhl8 H2ac23 Lrch3 Cacng3 Recql4 Hsf2 Tle6 Rara Smim7 Foxf1 Aven Usb1 Mtss1 Cept1 Neurod4
Sp3 Ipo7 Lin28a Ube2g2 Atxn7l2 Hmox2 Kdm3a Uxs1 Ube2q2 Myl6b Sfrp1 Brwd1 Tpm4 Slc18a3 Sf3a2 Fubp3 Zfx B3gnt7 Adgrb1 Eef1a1 Caprin1 Oxa1l Zscan29 Rerg Ccdc92
Trim2 Ctu2 Uba52 Rarg Rdm1 Rab11b Polr2a Sbf2 Dner Sprtn Zfp36 Dido1 Rspo4 Kin Ly6g6e Gtf2h1 Prkaa1 Rnf13 Rabgap1 Grsf1 Gstcd Vps4a Rdh14 Tia1 Eddm13
Slc23a2 Katna1 Elovl6 Slc25a4 Phf12 Uchl1 Ndufb5 Hars1 Klf7 Iqsec1 Mcts2 Polh Raf1 Lamc1 Hsd17b14 Lrrc14 Mapkapk2 Triap1 Tbrg4 Dpysl3 Tmem185b Tbrg1 Thrap3 Psrc1 Bckdhb
D2hgdh Nkiras2 Crocc Tmcc1 Zfp319 Fstl5 Zswim4 Coq9 Tph2 Coa6 Yipf2 Iqank1 Lonp2 Fbxw5 Meis3 Tuba1b Upf3a Wipf1 Hoxc13 Ythdc1 Map3k10 Setx Zmpste24 Pigv Cutc
Dclre1b Bcan Cand1 Dynll2 Nop14 Isg20l2 Atp5po Extl3 Dsg2 Ilf3 Cebpa Nudt19 Galnt2 Ahdc1 Phip Ccnc Rpl27a Scn3b Ptrh1 Tmem260 Grid2ip Rps19bp1 Ahcyl1 Kcnb1 Atp1b1
Zfp513 Ywhaz Marchf7 Gtf2e2 Slc9d1 Tmem9b Pten Edem1 Nrde2 Trh Caprin2 Dbil5 Morf4l1 Golga1 Depdc7 Haus2 Fat1 Hps5 Artn Ccdc6 Bbc3 Bag5 H2ac8 1110004F10Rik En2
Gtf3c2 Tmem80 Mbnl1 Dapk1 Ncbp3 Patz1 Bend3 Plcxd1 Slc9a1 Lrrc8d Tppp Hemk2 Bcl7c Tmem198 Rab14 Rnpep Ash1l Pgm2l1 Sbf1 Xntrpc Spring1 Alg10 Polr2m Smarcd1 Cox15
Armh3 Gtpbp6 Srrm3 Anp32e Gapdh Clstn1 Nfkbia Itm2b Nrxn2 Rfc1 Wtap Rasa2 Crmp1 Atp6v1b2 Atad2 Fam168b Smyd2 Slc72a1 Mymx Grk4 Mafa Rrm2b Fancc Tdp2 Cpne9
1500011B03Rik Gas1 Fbxl19 Ca7 Ywhaq Lfng Serping1 Glipr2 Cbfa2t3 Polg Mycl Rif1 Snx24 Hap1 Polr3b Tsr3 Zrsr2-ps1 H2bc7 Cinp Esyt2 Tas1r1 Dedd Gmip Ero1a Strn3
Xpa Gipc1 Slirp Rbm6 Zfp710 Chd7 Bdnf Gm10549 Vegfb Ap3s2 Hpca BC049762 Atg101 Akt1s1 Plekha2 Chka Chst12 Cecr2 Ehd1 Adgrl2 Kiz Zcchc8 Vps26a Cmklr2 Srsf2
Smox Cpne4 Ndufaf3 Vcpkmt Rybp Fam171a2 Asic3 Nol8 Ttc3 Ppm1h Nppc Cenpp Mrpl34 Eif2b4 Muc1 St8sia3 Glg1 Ier2 Foxn3 Lrrc2 H2bc22 Rplp0 Arid1a Hist1h2ap Adss2
Gemin7 Ctr9 C2cd4c Gm29609 Ndufab1 Setd6 Fbll1 Wdsub1 Sergef Tnrc18 Scamp5 Gls2 Sec62 C8g Tmem131 Notch1 Smarcd3 Serinc3 Plec Slc25a13 Smpd3 Tsn Alkbh4 Aktip Kdm1a
Dnajb11 Ints12 Odf2l Nppb Fxyd6 Sptbn4 Mcrs1 Hrh3 Zdhhc2 P4hb Supt16 Mepce Wdr53 Ppp1r12a Lyrm2 Tti1 Naa12 Nudcd2 Psmd3 Chic2 Slc5a11 Ctdspl2 Rpusd2 Pex12 Rmi1
Gpr158 Rbmxl2 Dnai1 Fgd4 Crebzf Dclk2 Trim36 Cul7 Slc12a8 Kansl3 Phf5a Kcnh6 Mpc2 Ksr2 Ca10 Ifitm1 Ythdf2 Hnrnpa0 Eef1akmt3 Twnk Csde1 Zfp423 Mtcl1 Brd2 Cyld
Serac1 Rnf115 Crkl Cdkn2aip Spire2 Zdhhc20 Disc1 Imp3 Vdac1 Stx4a Senp7 Ajap1 Cbx7 Calm2 R3hcc1 Ntn1 Slc39a14 Prpf40a Lrrc57 Ext2 N4bp2l2 Amfr Tecpr2 Frg2f1 Gmeb2
Dcaf15 Rigi Fbxo10 Ly6e Nop56 Hp1bp3 Usp20 Spint1 Ccdc59 Cst3 Tubb6 Rpgrip1 Ddr1 Kdm4c Slc3a2 Atp5mc3 Smg9 Ddx56 Fam163b Snapc2 Stmn1 Tnip1 Rfx3 Ecd Szrd1
Rpgrip1l Pax5 Hspg2 Asb7 Mtif2 Atad5 Pcbp1 Orc4 Col18a1 Ppp2r5a Pgk1 Nr5a2 Cnpy1 St13 Glis2 Mroh1 Comt Cops4 Zcchc7 Chek1 Ahcy Klf3 Klf16 Arfip1 Pofut2
Lgr4 Abraxas1 Barhl1 Rev1 Mapk11 Klf11 Dnajc11 Zfp574 Mycbp2 Pole4 Spred3 Ppp4r3b Bcl3 Prdm15 Atm Spcs3 Mccc1 Nfasc Gadd45g 4933424G06Rik Mitd1 Asf1a Noazfp Prorsd1 Syndig1l
Plod2 Zbtb2 Gtf3c6 Hmgn2 Mpzl1 Ramac Tpd52 Fscn1 Shank1 Rundc3a Tmem79 Stk17b Grip1 Vgf Tubgcp4 Ptch1 Nfkbiz Ric8b Nup133 Pnisr Mrpl48 Elavl2 Rrn3 Rabggta Cirbp
Ralgapb Ggn Kbtbd4 H2ac13 Srrm2 Ep300 Ino80b Ppp2r3d Vps37c Ephb1 Bmp4 Ino80 Pex5l Marchf4 Acot13 Bcat1 Maip1 Raly Rnf139 Piezo1 Ric8a Tmem248 Adcyap1 Exoc5 Ssna1
Rnf187 Psmg2 Camk1d Usp49 Plekhf2 Slc10a7 Srcin1 Plekha3 Dync2h1 Mtln Rcbtb2 Usp47 Gbp5 Naxd Mab21l3 Las1l Armc6 Akap11 Dpy19l4 Lrrc46 Macroh2a1 Gm11175 Myo1b Rspry1 Itch
Gen1 Ywhah Foxred1 Ppp4c Izumo2 Itga5 Dennd4b Syce2 Msl1 Psd3 Mrpl10 Wdr25 Ddhd1 Etv6 Hnrnpdl Tbx1 Igsf8 Drap1 Gatc Kcnt1 Fblim1 Drg1 Stoml1 Jmjd1c Rhoa
Rtn4 Dcp2 Prpf4b Get4 Nr2f6 Phtf2 Rcor2 Chpf Pigm Purb Hace1 Pim3 Sfswap Mlf2 Lcorl Abhd16a Sntg1 Cltc Med12l Letmd1 Usp13 Srm Dnajb14 Dbr1 Mrpl49
U2af1l4 Trmt9b Ndc1 Fzd2 Oser1 Clk4 Slc60a2b Mtf2 Hdac1 Sms Vamp8 Agpat1 Tor1aip1 Lacc1 Jarid2 H2ac4 Jak3 Anxa2 Hnrnpk Ppfibp1 Nrxn1 Nucleolin Slc30a9 Dtnb Jtb
Vma12 Zbtb35 Lamtor2 Scgn E2f3 Prdx1 Tbc1d17 Amer3 Rnf214 Aip Plcb4 Ptbp1 Mcoln1 Lemd2 Wwox Cep70 Ttc13 Kmt5b Klhdc4 Ndufs6 Cadps Pard6b Spred1 Cul4a Ifrd1
Hpcal1 Psmb6 Spsb4 Tbc1d8 Rwdd1 Rab34 Ankrd6 Rph3a Zmym1 Atxn2l Lsm12 Hyal2 Cpsf1 Rpl22l1 Tank Zbtb8a Trim71 Zfp64 Mettl9 Ndufaf5 Ctsd Txndc15 Mmgt2 Sp1 Mblac1
Tzmp1 Zfp961 Rap2a H4c1 Shf Gsx1 Arid1b Snx1 Tomm70a Zswim6 Map3k6 Me2 Psmd11 Ppp5c Zmym4 Eef2k Rnf121 Akap1 Strada Naa30 Zfp644 Guf1 Sap30 1600014C23Rik Cntnap5c
Syp Asnsd1 Pcmtd1 Impdh2 Terf2 Ammecr1l Hectd1 Cdc25a Ercc1 D1Pas1 Aurka Hmgxb4 Chtf8 Eif4e1b Nufip2 Tcf4 Golga3 Rbm43 Stx11 Tbccd1 Phf13 Srp19 Nucb1 Aco1 Mtdh
Pus10 Pik3ip1 Ptdss2 Dgcr6 Myo10 Peli3 Kcnk12 Katnal1 Rims2 Nedd9 Tnpo1 Spry2 2010109A12Rik Rab3ip Hnrnpu Srpra Lrrc75a Itgb3bp Fanca Dhx15 Calb1 Rdh5 Prmt8 Foxj3 Nr2c2
Dnajc7 Hnrnpf Mettl1 Tbx3 Six1 Gnb2 Dnlz Mrps2 Vgll4 Slc4a3 Vangl1 Coq3 Ccdc74a Hira Rfx4 Nfe2l2 Rprd1b Gid8 Cnga3 Pbx4 2200002D01Rik Lrp3 Hif1a Tex10 Mrpl39
Rps19 H3c1 Irf2bpl Cacnb3 Miga1 Slc16a1 Prlhr Derpc Snx3 Trim59 Thra Rell2 Lmtk3 Slc25a11 H2az2 Krtcap3 Mrpl47 Matr3 Kcns2 Kmt5a Ucn Rbm4b Mettl17 Fkbp1a Id1
Fry Tomm20 Sccpdh Cdkl2 Slc27a1 Rassf1 Luc7l2 Gprin1 Ppp1r26 Mtpap Adrm1 Smurf1 Tfcp2l1 Rad50 Timm44 Zfp213 Pwwp3a Fbxo42 Ccdc88a Washc2 Ebag9 Bod1l Setd5 Rps18 Zfyve28
Enpp4 Fzr1 Txnrd2 Cox20 Maea Rapgef6 Asxl1 Amotl2 Lrrc24 Sez6 Proser1 Senp5 Szt2 Arpc5l Slc25a22 Lmf1 Kras Myo18a Capns1 Atp5f1c Fam149b Exosc8 Hspb8 Zbtb40 Brpf3
Gse1 Mapk1 H2ac6 Armc1 Usp14 Mrpl15 Ptp4a1 Srsf11 Hs3st2 Synj1 Sptb Lipe Rcn1 Polr3c D3Ertd751e Smc6 Rrm2 Hsp90aa1 Zfyve1 Snw1 Wdtc1 Spin1 Lmln Plekhj1 Eloa
Mrps28 Tspyl1 Mrps18c Myc Letm1 Lins1 Rprd2 Ube2m Ephb4 Tbc1d12 Zfp646 Ep400 Ctxn2 Dync1li2 Adprs Gan Dram2 Ttll4 Flii Primpol Rps27l Zfp609 Gorasp2 Tcta Atxn7l3b
Akain1 Acaca Tut4 Ankle1 Eno1 Asphd1 Cox16 Xpnpep3 Baz2b Col8a2 Pcna Gm9925 Cnot11 Actl6b Pank1 Dap3 S100pbp Ncdn Mrpl43 Ing2 Gpcpd1 Npat Kat6a Cartpt Rhobtb3
Calm3 Trim13 Itgb5 Wdr76 Pcid2 Mtfr2 Gpr19 Pik3r2 Ubox5 Casp3 Arhgef2 Htra2 Als2 Mrpl40 Xndc1 Hook2 Rab3c Pde4a Slc39a4 Nop58 Fosl2 Errfi1 Zdhhc18 Polrmt Prkar2b
Cripto Hmgb1 Gatad2a Specc1l Znrf2 Rexo2 Cog3 Ece2 Ccdc148 Gm6658 Cysrt1 Gtf2h5 Ptk2b Sephs1 Ap5m1 H2bc12 Tmem60 Ttll1 Fau Crlf1 Pmf1 Tex14 Atpsckmt Cops7a Zc3h18
Nubpl Ptrh2 Mrrf Dhx16 Cntnap5a Tbl1xr1 Sgsm2 Paqr4 H2ac22 Ctnna1 Ppp1cc Nsfl1c Eed Arv1 Tmsb10 Foxh1 Trappc5 Rab11fip1 Rdh10 Rnf14 Srebf1 Gmcl1 Ass1 Epb41l5 Lrriq4
Rab39a Dus1l Gata4 Nav2 H2bc4 Sympk Celf6 Dcp1a Uqcrc1 Ugp2 Adcy9 Get3 Gfpt2 Mreg Rwdd3 Otud1 Bccip Pef1 G3bp2 Ly6g6c Lsm2 Emb Mapk14 Cdan1 C2cd2
Enoph1 Misp3 H2ac12 Ankrd37 Ube2l3 Nagk Sec31a Ifi30 Ywhae Kank1 Zfp553 Plekhg4 Eif4e2 Ak4 Tbc1d9 Tmem184b Magi1 Uhrf1 Cic Mapk8ip2 Pdss2 Uros Gm20532 Ess2 Ca3
Gne Col5a1 Vash1 Mrgbp Zfp296 Glra2 Bmpr1a Ppp4r3a Zfyve9 Amacr Blvrb Nup54 Tmem39a Fastkd5 Yif1a Spmip7 Ghitm Ap2b1 Rex1bd Dennd4c Susd6 Nr4a1 Odc1 Tsen54 Uqcc2
Dis3l Pigp Oxct1 Kbtbd2 Rab3a Chchd7 Zswim7 Ctxn1 Sulf2 Cnnm1 Maneal Mrpl30 Dync1li1 Zbtb45 Sart3 Erlin2 Actr1b Eif4a1 Set Ppp1r8 Ube2j2 Abcc1 Gtf2i Calm1 Frs2
Abhd12 Prdm14 Poldip2 Tax1bp1 Pdk1 Hsp90ab1 Rpl37 Glce Ssc4d Mterf4 Nsmaf Speg Rnf44 Lrp11 Map4 Aldh9a1 Map3k7 Memo1 Pcif1 Mplkip Tacc1 Zfp579 Rabgap1l Usp30 Slc25a33
Ikbip Hcfc2 Bst2 Hmmr Trappc2b Phyh Oma1 Phf21b Nrep Taf10 Gins1 Zfp36l2 Gm10941 Ciapin1 Mphosph6 Cnpy3 Usp53 Foxa3 Pole2 Fzd5 Rbbp6 Rabif Tpst2 Lhfpl5 Cit
Dlgap3 Abhd6 Pipox Eef1akmt4 Aggf1 Tsr1 Eif4g3 Inafm2 Sgpl1 Pax7 Timm50 Crlf3 Glra1 Pcnx2 Fbxo45 Hltf Cdc42 Scrt1 Mtcl2 Ubqln4 Zfp568 Prr14 Pdgfc Pdlim3 Trp53bp1
Nid2 Ppme1 Slc2a3 Msl2 Fam169a Vdac3 Tmem38a Fam20b Gm7008 Sclt1 Tmem128 Arl6ip6 Uck2 Ccni Uaca Vasp Ppp1r18 Poldip3 Add1 Sez6l2 Gm49342 Asap1 Jpt2 Eomes Hnrnph1
Atl3 Scube3 Clhc1 Pum2 Sdc4 Hars2 Acap3 Thap1 Oxsr1 Zfp384 Ccdc102a Aplp2 Anapc2 Nfxl1 Grin1 Tbc1d4 Eif4a2 Rps23 Ndufb6 Slc8a2 Uba6 Gad2 Stxbp5l Calu Tubb5
Lhx3 Grhl1 Arl15 Zfp846 Ackr4 Tbc1d14 Srd5a3 Alg5 Cct5 Ttc21b Tor1aip2 Hexim2 Mettl25 Nrf1 Tomm7 Tmem154 Ctbp2 Prdm1 Ccdc68 Slf2 Oplah Bmp7 Srrm1 Nudc Arhgap42
Zfp668 Mfap3l Hax1 Csrnp2 Hspb9 Daam1 Sugct Nrg2 Mrpl1 Taf8 Shfl Kctd20 Arl2bp Urgcp Ptprn2 Rasgrp2 Sbk1 Scg3 Cdt1 Zfp740 Prr11 Ptpn9 Slc33a1 Pola2 Rbm7
Rnf122 Gm19426 Pcsk7 Rcor1 Ube2i Arglu1 Cul5 Slc6a6 Tmem191 Pafah2 Cacna1a Caskin2 Snx17 Sorl1 Ctbs Asb8 Upp1 Pphln1 Ndufs3 Plxnb1 Ubxn2b Emc7 Rhot1 Ppp1r3e Xpo5
Sall4 Lrpap1 Ddit3 Nemp2 Alg13 Mrpl33 Sema4b Spg11 Diaph1 Kdelr1 Alad Sf1 Prss36 Spic Ccnt1 Tcl1 Elovl2 Entpd5 Utp4 Suz12 Prcc Arl6ip4 Slc30a1 Nckap1 Pnp
Zc3h4 Cobl Zfp2 Slc30a6 Btbd2
